Organism: Homo sapiens
Source: CellMarker 2.0
Tissue: Lung
Condition: Lung Adenocarcinoma

Marker genes (2):
- CPA3 (carboxypeptidase A3): review (PMID 33783985)
- TPSB2 (tryptase beta 2): review (PMID 33783985)

Cell type: Megakaryocyte, Lung, Lung Adenocarcinoma
Cell Ontology: CL:0000556
Papers: Landscape and dynamics of single tumor and immune cells in early and advanced-stage lung adenocarcinoma. Clinical and translational medicine 2021 (PMID 33783985)
